# bone trabecula formation

Organism: Mus musculus
Source: Gene Ontology annotations
Aspect: biological process
Evidence codes: IGI genetic interaction; IMP mutant phenotype

The process of creating a trabecula in the bone. A trabecula is a tissue element in the form of a small beam, strut or rod.

Genes annotated directly (9):
- Col1a1 (collagen, type I, alpha 1): acts upstream of or within, IGI with Mmp2 (results in formation of long bone) PMID:17440987
- Enpp1 (ectonucleotide pyrophosphatase/phosphodiesterase 1): involved in, IMP (part of bone mineralization involved in bone maturation; part of endochondral bone morphogenesis; occurs in tibia; occurs in femur) PMID:22359666
- Fbn2 (fibrillin 2): involved in, IMP PMID:20855508
- Mmp2 (matrix metallopeptidase 2): acts upstream of or within, IGI with Col1a1 (results in formation of long bone) PMID:17440987
- Msx2 (msh homeobox 2): acts upstream of or within, IMP (results in formation of long bone epiphysis) PMID:10742104
- Sfrp1 (secreted frizzled-related protein 1): acts upstream of or within, IMP (results in formation of femur) PMID:14976225
- Thbs3 (thrombospondin 3): acts upstream of or within, IMP PMID:15964815
- Vegfa (vascular endothelial growth factor A): acts upstream of or within, IMP PMID:22886301
- Wnt10b (WNT family member 10B): acts upstream of or within, IMP PMID:15728361

Identifier: GO:0060346
Synonyms: bone trabeculation; skeletal trabecula formation; skeletal trabeculation
Parent terms: is a trabecula formation; part of skeletal system morphogenesis; part of bone trabecula morphogenesis
